Organism: Homo sapiens
Source: Probes & Drugs

Targets (6):
- MTOR (mechanistic target of rapamycin kinase): biochemical pActivity 5.14
- ATM (ATM serine/threonine kinase): inhibitor; biochemical pActivity 8.28; cellular pActivity 6.6
- PIK3CB (phosphatidylinositol-4,5-bisphosphate 3-kinase catalytic subunit beta): biochemical pActivity 6.88
- PIK3CA (phosphatidylinositol-4,5-bisphosphate 3-kinase catalytic subunit alpha): biochemical pActivity 6.34
- HDAC6 (histone deacetylase 6): biochemical pActivity 5.32
- PRKDC (protein kinase, DNA-activated, catalytic subunit): biochemical pActivity 6.17; cellular pActivity 5.75

Compound: KU-55933
